# D2 dopamine receptor binding

Organism: Sus scrofa
Source: Gene Ontology annotations
Aspect: molecular function
Evidence codes: IBA biological aspect of ancestor

Binding to a D2 dopamine receptor.

Genes annotated directly (1):
- CLIC6 (chloride intracellular channel 6): enables, IBA

Identifier: GO:0031749
Parent terms: is a dopamine receptor binding
